Cell type: Migratory dendritic cell, Brain, Glioblastoma
Species: Mus musculus
Database: CellMarker 2.0
Papers: Single-cell profiling of myeloid cells in glioblastoma across species and disease stage reveals macrophage competition and specialization. Nature neuroscience 2021 (PMID 33782623)
Tissue: Brain
Condition: Glioblastoma

Marker genes (1):
- Cd200 (CD200 molecule): experiment (PMID 33782623)
